Organism: Mus musculus
Source: MSigDB 2026.2.Mm, GO biological process

Members (151):
N4bp1, Hfe, Laptm4b, Ttc36, Fmn2, Vps35, Rbx1, Nell1, Dysf, Atraid, Cdk5rap3, Fyn, Qrich2, Anxa2, Usp8, Rilp, Flna, Rps7, Pcsk5, Mad2l1, Pml, Park7, Ric1, Mdm4, Usp14,
Bag5, Hsp90ab1, Marchf7, Cst3, Phf20l1, Psme3ip1, Mtm1, Ophn1, Ctsa, Pdcl3, Pabpn1l, Klhl40, Mtor, Ptpn3, Snx3, Ins1, Azin1, Usp38, Stk33, Kat2a, Ogt, Bag6, Wnt1, Dab2ip, Phb1,
Pin1rt1, Fbxw8, Ccar2, Sgta, Il10, Sf3b3, Smad3, Uchl5, Styx, Gipc1, Gabarapl2, Serpine2, Timp4, Usp7, Anks1, Rybp, Snx12, Rpl23, Shh, Cyp51, Irak3, Grin2c, Lamp3, Usp26, Ddrgk1,
Csnk2b, Fbxo38, Tmem132a, Ubxn1, Cbx4, Mgat3, Usp5, Nrg1, Ins2, Nos2, Prmt6, Cdkn2a, Gsk3b, Alad, Taf9, Wdr20rt, Sufu, Adgrb1, Lrig2, Prkcg, Caml, Furin, Usp19, Usp9x, Pin1,
Rpl5, Snrnp70, Psen2, Pbk, Ufsp2, Rela, Hipk2, Fbxo43, Kat2b, Fbxw7, Mycbp2, Svip, Usp25, Ubxn2a, F8a, Igf2bp2, Timp1, Grin2a, Tlk2, Eif3h, Senp1, Snca, Dedd, Azin2, Csnk2a2,
Nop53, Clec16a, Fhit, Timp3, Rpl11, Map1a, Trim39, Wac, Trim40, Smad4, Timp2, Egfr, Aqp11, Hmgcr, Dmwd, Sco1, Agap2, Rgp1, Sirt2, Mad2l2, Fbxo32, Psmf1, Psen1, Nqo1, Mapk3,
Smarcc1

Gene list: GOBP_NEGATIVE_REGULATION_OF_PROTEIN_CATABOLIC_PROCESS
negative regulation of protein catabolic process
Exact source: GO:0042177
